Transcription factor: POU3F4 (POU class 3 homeobox 4)
Species: Homo sapiens
Database: DoRothEA, low-confidence levels D and E
Confidence scale: A (highest, curated) to E (lowest, predicted from motifs or co-expression)

Confidence E, positive mode of regulation (605):
A2ML1, AADACL2, ABCB5, ABI1, ACTL6B, ACTR8, ADAM2, ADAM28, ADAM30, ADAMTS6, ADAP2, ADGRV1, ADRB3, ADTRP, AGAP2, AIMP2, AJUBA, ALDH1A1, ALK, AMER3, AMPH, AMY1B, ANK1, ANKRD34C, APTX,
AR, ARHGEF3, ARMC3, ARPP21, ART5, ASCL1, ATF7IP, ATOH1, ATP6V1C2, ATP6V1H, ATP8A1, AVEN, B3GLCT, BANF1, BANF2, BARHL2, BICC1, BICD1, BLNK, BPIFA1, BPIFA3, BPIFB2, BRCA1, BRINP3, BTBD8,
C16orf78, C1orf94, C1QL2, C1R, C2orf80, C3orf22, C5AR2, C9orf57, CA1, CACNG2, CACNG3, CAGE1, CAMKV, CBFA2T3, CBLN2, CCDC107, CCDC116, CCDC122, CCDC182, CCDC27, CCDC33, CCDC42, CCER1, CD300LB, CDC25B,
CDH12, CDH22, CDH8, CDK14, CDK16, CDK2, CDSN, CELF2, CFHR5, CHMP7, CHRNA4, CHRND, CIC, CIMIP1, CIMIP4, CIMIP6, CIROZ, CLASP2, CLCN5, CLDN14, CLEC2A, CLPB, CLPSL1, CNDP1, CNRIP1,
CNTN1, CNTN4, CNTNAP4, COBL, CPEB3, CPLANE1, CPN1, CPSF4L, CREB3, CRH, CRYZL1, CSF3, CSN3, CST9L, CTNNA2, CTXN3, CUL7, CYLC1, CYP11B2, CYP2A6, CYP2A7, CYP2B6, CYP2C18, CYP2D7, CYP46A1,
DACH2, DAO, DAZL, DCX, DDAH1, DEFB110, DEFB123, DEFB4A, DEFB4B, DENND4C, DICER1, DLG2, DLGAP1, DLL3, DLX6, DMRT1, DMRTB1, DNAH3, DNAH5, DNAI4, DOCK5, DONSON, DPYSL2, DRC7, DSCAM,
DSCR4, DSCR8, DTHD1, DZANK1, E2F3, EGLN3, EGR2, EIF4E3, ENDOU, EPB41L3, EPHA5, ERP27, ERVW-1, FA2H, FAAH2, FAM110A, FAM117A, FAM133A, FAM163B, FAM181A, FAM194C, FAM25A, FAM3B, FBXO9, FCHO1,
FCN3, FEZF2, FGR, FOXG1, FREM1, FRYL, FSCB, FSTL5, G6PC3, GABRA1, GABRA3, GABRA5, GABRG1, GABRG2, GAD2, GADD45A, GALNT1, GARIN3, GARIN5B, GBP2, GCG, GFAP, GH2, GK2, GKAP1,
GLCE, GNRH1, GPATCH1, GPCPD1, GPR150, GPR37L1, GPR6, GPR84, GRIA2, GRIP1, GRM3, GRWD1, GSTA1, GSTA2, GTF2A1L, GTF2H4, GUCA1A, H2AC11, H2AC14, H2AC16, H2AC6, H2AC7, H2BC11, H2BC14, H2BC3,
H2BC5, H2BC9, H3-3B, H3-5, H3C2, H3C7, HAPLN1, HBM, HCRT, HDAC9, HEXB, HMGN5, HNF1B, HOXA10, HOXA13, HOXC11, HOXD13, HPCA, HS3ST4, HTR2C, HTR5A, ICE2, ID2, IFNB1, IL16,
INA, IQCF3, IQGAP2, ISX, ITFG2, ITSN1, JKAMP, KASH5, KCNE1, KCNIP4, KCNJ16, KCTD8, KHDC1, KHDC3L, KIAA1217, KIAA1328, KIF5A, KRT222, KRTAP1-1, KRTAP20-1, KRTAP29-1, KRTAP4-12, KRTAP4-6, KRTAP4-9, KRTAP7-1,
KRTAP8-1, L3MBTL4, LARP4, LCE1B, LCE1D, LCE1F, LCE2A, LCE2D, LCE3D, LCE6A, LDB2, LDLRAD3, LEPR, LEPROT, LGALS7, LGR4, LHX1, LIMA1, LIPG, LIPI, LMO3, LONRF1, LPL, LRFN2, LRFN5,
LRP4, LRRC72, LRRTM4, LRTM2, LYN, MAB21L2, MAOB, MAP2K5, MAP3K14, MAP3K8, MAPK1, MAPT, MARCHF4, MARK4, MATN3, MED16, MEF2B, MEF2C, MESP1, MID1, MID1IP1, MLH1, MMD2, MN1, MOBP,
MOG, MORN5, MOSMO, MRPL46, MRPS18A, MS4A15, MT4, MTA2, MTHFD2L, MTMR10, MYADML2, MYH13, MYH8, MYO6, MYO9A, MYOCD, MYOD1, NAP1L4, NCOR1, NCR3, NDE1, NDST2, NDUFA9, NEDD4L, NEFL,
NEUROD6, NFAT5, NFIA, NGB, NKX2-2, NKX3-2, NLRP4, NOL9, NR0B1, NRIP1, NRIP2, NRL, NRXN1, NRXN3, NT5C, NT5C3A, NTSR2, NUTM2F, NXPH1, OCM, ODAD4, OLFM2, OLFM3, OLIG1, OLIG2,
OPA3, OPALIN, OR4K15, OR8H2, OR8H3, OR8U1, OTOS, OTX2, OVOL2, PANK1, PAX2, PCDH10, PCDH8, PCLO, PCM1, PCP4, PCSK2, PCYT1B, PDCL2, PDE2A, PDYN, PFKFB1, PFKFB4, PHC2, PHF24,
PIK3C3, PIM2, PIWIL4, PLA2G2F, PLEKHG2, PLP1, PLPPR2, PLPPR5, PMAIP1, PMCH, PMEL, PMS2, PNLIPRP3, POC1B, POC1B-GALNT4, POLM, POM121L2, PPP1R17, PPP1R2C, PPP4R3B, PRDX5, PRRC2A, PRRG1, PSG4, PTBP2,
PTGER3, PTH, PTPN20, PTPRH, PUM3, PYDC1, RAB18, RAB4B, RAD51AP1, RALGAPB, RANBP9, RASSF10, RCHY1, REL, REXO1, RFPL3, RFXAP, RGS7, RGS8, RHOH, RIPPLY2, RIT2, RLBP1, RNF113B, RNF40,
RPH3A, RPL10L, RRAS, RTTN, SALL3, SBF2, SCAF4, SCAPER, SECISBP2L, SEMA3F, SEMG1, SEMG2, SENP6, SEPHS1, SERPINA7, SERPINB6, SERTM2, SESN3, SETD1A, SETD4, SEZ6, SH3BGRL, SH3GL3, SH3YL1, SIAH3,
SIN3B, SINHCAF, SIX3, SIX6, SKIC2, SLC17A1, SLC17A6, SLC22A6, SLC25A31, SLC27A2, SLC32A1, SLC39A12, SLC39A13, SLC6A9, SLCO1A2, SLITRK1, SLITRK3, SMAD2, SMARCC1, SMIM19, SMIM22, SMIM43, SMR3B, SNTG1, SNX29,
SOHLH1, SORBS1, SOS2, SOX11, SPAG9, SPATA31D1, SPIN2A, SPMAP2, SPMIP8, SPMIP9, SPPL2C, SPX, SPZ1, SREBF2, SRF, SST, ST8SIA3, STX12, SVIL, SYCN, SYNDIG1L, SYNPR, SYT16, SYT17, SYTL2,
SYTL5, TAS1R1, TAS2R42, TAS2R43, TBC1D21, TBC1D2B, TBC1D3F, TCF4, TEX15, TEX55, TIPIN, TJP2, TKTL2, TLN1, TMEM179, TMEM196, TMEM235, TMEM270, TMEM39B, TMEM52B, TMPRSS11E, TMPRSS11F, TNPO1, TNRC6B, TOP1,
TOPORS, TPH2, TRABD2A, TRIQK, TRMT112, TSBP1, TSPAN13, TTC29, TTI2, TTLL6, TUNAR, UBE2E1, UBE2S, UGT3A2, UMOD, UNC45A, UNCX, UPK3A, USP3, USP34, USP49, USP54, VCPIP1, VN1R4, VPS35,
VPS54, VSTM2A, VSTM2B, WDR41, WFDC11, WNT7A, WSCD2, XBP1, XCR1, XRN2, YME1L1, ZCCHC2, ZDHHC22, ZHX3, ZIC3, ZIC5, ZNF20, ZNF25, ZNF428, ZNF532, ZNF559, ZNF559-ZNF177, ZNF589, ZNF592, ZNF619,
ZNF630, ZNF658, ZNF680, ZNG1E, ZSWIM6
